acetyl-CoA synthetase activity
Canis lupus familiaris, Gene Ontology annotations

Catalysis of the reaction: acetate + ATP + CoA = acetyl-CoA + AMP + diphosphate.

Identifier: GO:0003987
Synonyms: acetate-CoA ligase activity; acetyl-coenzyme A synthetase activity
Parent terms: is a CoA-ligase activity
Aspect: molecular function
Evidence codes: IBA biological aspect of ancestor; IEA electronic annotation

Genes annotated directly (3):
- ACSS1 (acyl-CoA synthetase short chain family member 1): enables, IEA; IBA
- ACSS2 (acyl-CoA synthetase short chain family member 2): enables, IEA
- ACSS3 (acyl-CoA synthetase short chain family member 3): enables, IEA
